Organism: Escherichia coli K-12
Source: Gene Ontology annotations
Aspect: biological process
Evidence codes: IEA electronic annotation

Genes annotated directly: involved in, IEA (6):
- cysJ (sulfite reductase, flavoprotein subunit)
- cysN (sulfate adenylyltransferase subunit 1)
- cysD (sulfate adenylyltransferase subunit 2)
- cysC (adenylyl-sulfate kinase)
- cysH (phosphoadenosine phosphosulfate reductase)
- cysI (sulfite reductase, hemoprotein subunit)

GO term: hydrogen sulfide biosynthetic process
The chemical reactions and pathways resulting in the formation of hydrogen sulfide, H2S.
Identifier: GO:0070814
Synonyms: hydrogen sulfide anabolism; hydrogen sulfide biosynthesis; hydrogen sulfide formation; hydrogen sulfide synthesis; hydrogen sulphide biosynthesis; hydrogen sulphide biosynthetic process
Parent terms: is a sulfur compound biosynthetic process; is a hydrogen sulfide metabolic process
